Set: Mesenchymal Stem cell:Bone Marrow
Species: Homo sapiens
Database: Enrichr library CellMarker Augmented 2021
Set type: marker genes of a cell type
Resource: http://biocc.hrbmu.edu.cn/CellMarker/

Genes (20):
CD34, CD19, MCAM, THY1, CXCR4, NES, MME, ITGA6, CD4, PDGFRA, CD44, CD14, NT5E, NGFR, SUSD2, ANPEP, ITGB1, CASP3, PTPRC, ENG
